epididymal duct
Mus musculus, Alliance of Genome Resources curated wild-type expression

Identifier: EMAPA:36525
Parent terms: part of caput epididymis
Aspect: anatomical structure

Genes expressed here (2):
- Nkx1-2 (NK1 homeobox 2): (TS28, RNA in situ) PMID:10681422
- Lipg (lipase G, endothelial type): (TS28, RNA in situ) PMID:15576837
